N-Benzyl-5-nitroisatin
Homo sapiens, Probes & Drugs

Targets (8):
- CASP1 (caspase 1): biochemical pActivity 4.75
- CASP3 (caspase 3): biochemical pActivity 6.74
- CASP4 (caspase 4): biochemical pActivity 5.3
- CASP6 (caspase 6): biochemical pActivity 6.0
- CASP7 (caspase 7): biochemical pActivity 6.77
- CASP8 (caspase 8): biochemical pActivity 4.51
- CASP9 (caspase 9): biochemical pActivity 5.3
- REP: biochemical pActivity 4.0
